DZIP1 (DAZ interacting zinc finger protein 1)
Homo sapiens, ChEA3 tissue library, pancreas

Content: genes co-expressed with the factor in samples of this tissue

Co-expressed genes (300):
ITIH5, ONECUT1, EVC, SOX6, CFAP221, STOX2, RP11-206P5.2, ZBTB20, SCN8A, ZNF486, TTC3, MEIS1, SORBS2, GRIK2, ZNF641, EML6, TTC17, SCTR, HYDIN2, PKHD1, SBF2, CACNA1D, ZNF439, SPEG, SLC38A11,
ZNF320, GFOD3P, OR5V1, TMEM65, SCUBE2, ZNF135, TNRC6A, PCDH17, KANK1, NCAM1, ENPP1, ACACB, PKD2, SLITRK1, VPS35L, PBX3, MST1L, PPP1R9A, TENM4, ORM2, DOCK3, RGPD6, CSN3, ARID1B, LIMD1,
POPDC1, FDCSP, SEC14L6, ZNF558, CACNA1A, OR10W1, NPAS3, SDK1, ARHGAP24, ANK2, APC, ZNF618, MYEF2, WDFY3, ZSCAN2, GRM5, COL8A1, GXYLT2, RADX, PDXDC1, NXPE3, RUFY3, DZIP3, ZNF813, RHEX,
ZFHX4, MRTFB, CNKSR3, FOXP2, MAGI2, WNK2, PTPRD, FAM110B, CFI, ACSM3, TRMT9B, HSPA4L, SHTN1, FARP1, FAM135A, CTXND1, ICA1L, WNK3, H2AC1, COL11A1, NALCN, CYP4V2, RALGPS1, BMPR1A, RASSF4,
ORM1, REV3L, WDFY2, CATSPERT, SLC28A3, AGO3, CLSTN2, ANKS1B, SCN3A, ZBTB37, WNT2B, RP11-353N4.5, UNC79, SECISBP2L, ZNF875, ZNF280D, ESRRG, ZNF662, FRY, ZNF264, MEIS2, EYS, PBX1, MYO3A, SERPING1,
DRC3, CCDC186, SEC14L4, STXBP5L, PLEKHS1, ZNF570, FLCN, FBXO10, RAB3IP, RECK, FRRS1L, VPS13C, AGBL4, KANSL1L, TNRC6B, MCAM, ZNF268, LAYN, PDE3B, EPM2AIP1, CACNB2, NLGN1, ARID5B, KCTD16, TDRD6,
FZD3, TNFSF14, OR10Q1, RBSN, CDH18, PLEKHA1, CSRNP3, ARNT2, ZBED5, NFASC, GRM8, AP3B2, EPHA5, SOBP, C3orf18, FAM20A, KCTD19, CPB2, CPEB1, CLCNKA, MTMR7, SLC41A2, RAB3B, ZNF397, ZNF605,
ZNF516, SEMA6D, TNR, KIF12, RIMS2, DOP1A, NPHS1, COL27A1, HS6ST3, RP11-419N10.6, DNAAF9, UGGT2, NRXN1, RP5-862P8.2, KCNMA1, NCMAP, ZNF844, TP53BP1, EML5, ZNF677, KIAA1614, CYP2C8, SNED1, FIGN, MON2,
SLC5A1, SERAC1, RNF150, CHST9, ZBTB10, SYT9, DNAJB5, ZNF100, C1QTNF3, MAP3K15, SYT14, TRPV6, ST18, LPGAT1, VPS53, PRKN, BAAT, GFOD2, AMER3, RP11-692C24.3, LLNLF-187D8.1, MYO16, SLC17A4, GPR155, KCNJ6,
PLEKHM3, UNC5CL, A1CF, FBXW11, ZMYM2, PDE4DIP, CERCAM, SLC11A2, FILIP1L, KIF13A, TMEM178B, OR12D1, RP5-966M1.6, AL022397.1, ZNF329, SHC2, ZKSCAN1, ZDHHC15, DPYSL4, TSPOAP1, PRKAA2, GNB5, GALNT13, KIF1B, TUB,
SPPL2A, TBC1D24, GRIA4, OR10J6P, SLC30A4, AKAP6, ATP10D, ZNF606, TDRD5, SLC4A8, KIRREL2, PLAGL1, DTNA, RALGAPA1, HCN4, CACNA1C, TMOD2, DENND2A, ARMCX4, NAV1, SESN1, ZNF704, LPP, HOOK1, PEG3,
PRLHR, ANO5, RAP1GAP, PTK7, FAM149A, NOCT, S100A1, CEP126, COL9A2, ASPN, ZNF529, MDM4, KIF5A, MYT1L, NAALADL2, SHPRH, ANK3, TCTN2, CYS1, RND2, ZNF483, PBOV1, JAKMIP2, DIXDC1, LRRC37A3
